Organism: Homo sapiens
Source: DisGeNET, all sources
Class: Finding

Score 0.3 or more (2):
HNRNPR, RHOBTB2

Score 0.1 to 0.3 (60):
- ACTG1 (actin gamma 1)
- CACNA1B (calcium voltage-gated channel subunit alpha1 B)
- CLTC (clathrin heavy chain)
- CTNNA2 (catenin alpha 2)
- DHFR (dihydrofolate reductase)
- EEF1A2 (eukaryotic translation elongation factor 1 alpha 2)
- GABRB2 (gamma-aminobutyric acid type A receptor subunit beta2)
- GLS (glutaminase)
- GRIN2A (glutamate ionotropic receptor NMDA type subunit 2A)
- HSPD1 (heat shock protein family D (Hsp60) member 1)
- MECP2 (methyl-CpG binding protein 2)
- PAFAH1B1 (platelet activating factor acetylhydrolase 1b regulatory subunit 1)
- CHMP1A (charged multivesicular body protein 1A)
- PIGA (phosphatidylinositol glycan anchor biosynthesis class A)
- PPT1 (palmitoyl-protein thioesterase 1)
- SCN1A (sodium voltage-gated channel alpha subunit 1)
- SCN9A (sodium voltage-gated channel alpha subunit 9)
- SLC2A1 (solute carrier family 2 member 1)
- SLC18A2 (solute carrier family 18 member A2)
- TAF2 (TATA-box binding protein associated factor 2)
- TBCD (tubulin folding cofactor D)
- TRIO (trio Rho guanine nucleotide exchange factor)
- UBE3A (ubiquitin protein ligase E3A)
- DPM1 (dolichyl-phosphate mannosyltransferase subunit 1, catalytic)
- DPM2 (dolichyl-phosphate mannosyltransferase subunit 2, regulatory)
- SMC3 (structural maintenance of chromosomes 3)
- EFTUD2 (elongation factor Tu GTP binding domain containing 2)
- MED17 (mediator complex subunit 17)
- RUSC2 (RUN and SH3 domain containing 2)
- ARNT2 (aryl hydrocarbon receptor nuclear translocator 2)
- CERT1 (ceramide transporter 1)
- PLPBP (pyridoxal phosphate binding protein)
- COG2 (component of oligomeric golgi complex 2)
- PUF60 (poly(U) binding splicing factor 60)
- DOLK (dolichol kinase)
- RAB18 (RAB18, member RAS oncogene family)
- RAB3GAP2 (RAB3 GTPase activating non-catalytic protein subunit 2)
- PARS2 (prolyl-tRNA synthetase 2, mitochondrial)
- HTRA2 (HtrA serine peptidase 2)
- PSAT1 (phosphoserine aminotransferase 1)
- PCDH12 (protocadherin 12)
- TRAPPC2L (trafficking protein particle complex subunit 2L)
- FOXRED1 (FAD dependent oxidoreductase domain containing 1)
- NGLY1 (N-glycanase 1)
- VPS11 (VPS11 core subunit of CORVET and HOPS complexes)
- TMEM165 (transmembrane protein 165)
- COQ9 (coenzyme Q9)
- TBC1D24 (TBC1 domain family member 24)
- SLC12A5 (solute carrier family 12 member 5)
- PLEKHG2 (pleckstrin homology and RhoGEF domain containing G2)
- CARS2 (cysteinyl-tRNA synthetase 2, mitochondrial)
- UBA5 (ubiquitin like modifier activating enzyme 5)
- TRAPPC9 (trafficking protein particle complex subunit 9)
- JAM3 (junctional adhesion molecule 3)
- GPT2 (glutamic--pyruvic transaminase 2)
- WDR73 (WD repeat domain 73)
- MICOS13 (mitochondrial contact site and cristae organizing system subunit 13)
- NDUFA11 (NADH:ubiquinone oxidoreductase subunit A11)
- TBC1D20 (TBC1 domain family member 20)
- NEXMIF (neurite extension and migration factor)

Disease: Postnatal microcephaly
UMLS: C1847514
